Hyperphenylalaninemia Due to Guanosine Triphosphate Cyclohydrolase Deficiency
Rattus norvegicus, SMPDB, Enrichment Map gene sets

Identifier: SMP0000487
Note: members projected from human orthologs

Genes (8):
Akr1b1, Cbr1, Dhfr, Gch1, Gchfr, Pts, Qdpr, Spr
